Gene set: abnormal cell chemotaxis
Species: Mus musculus (genes given as human orthologs)
Database: Harmonizome dataset MPO Gene-Phenotype Associations
Description: any anomaly in the directed movement of a motile cell guided by a specific chemical concentration gradient; movement may be towards a higher concentration (positive chemotaxis) or towards a lower concentration (negative chemotaxis) (Mammalian Phenotype Ontology, MP_0011518)
Link: http://www.informatics.jax.org/searches/Phat.cgi?id=MP:0011518
Set type: phenotype
Association: gene-phenotype associations from phenotyping studies of knockout mice
Measurement: association by various assays depending on phenotype

Genes (100):
- ACTN4 (actinin alpha 4)
- AGER (advanced glycosylation end-product specific receptor)
- ALOX5 (arachidonate 5-lipoxygenase)
- ANGPTL2 (angiopoietin like 2)
- ARPC3 (actin related protein 2/3 complex subunit 3)
- B4GALT1 (beta-1,4-galactosyltransferase 1)
- CAMP (cathelicidin antimicrobial peptide)
- CAPG (capping actin protein, gelsolin like)
- CAV1 (caveolin 1)
- CCL13 (C-C motif chemokine ligand 13)
- CCR2 (C-C motif chemokine receptor 2)
- CCR3 (C-C motif chemokine receptor 3)
- CCR5 (C-C motif chemokine receptor 5)
- CCRL2 (C-C motif chemokine receptor like 2)
- CD36 (CD36 molecule (CD36 blood group))
- CD47 (CD47 molecule)
- CD69 (CD69 molecule)
- CDKN1A (cyclin dependent kinase inhibitor 1A)
- CMKLR1 (chemerin chemokine-like receptor 1)
- CNN2 (calponin 2)
- CSF1 (colony stimulating factor 1)
- CSF2 (colony stimulating factor 2)
- CSF3R (colony stimulating factor 3 receptor)
- CX3CR1 (C-X3-C motif chemokine receptor 1)
- CXCR2 (C-X-C motif chemokine receptor 2)
- CXCR3 (C-X-C motif chemokine receptor 3)
- CXCR4 (C-X-C motif chemokine receptor 4)
- DOCK2 (dedicator of cytokinesis 2)
- FCER2 (Fc epsilon receptor II)
- FFAR2 (free fatty acid receptor 2)
- FLOT1 (flotillin 1)
- FLT1 (fms related receptor tyrosine kinase 1)
- FPR1 (formyl peptide receptor 1)
- FPR2 (formyl peptide receptor 2)
- FSCN1 (fascin actin-bundling protein 1)
- GIT2 (GIT ArfGAP 2)
- GLB1 (galactosidase beta 1)
- GPR132 (G protein-coupled receptor 132)
- GSN (gelsolin)
- IFNG (interferon gamma)
- IL18 (interleukin 18)
- IL1R1 (interleukin 1 receptor type 1)
- IL4R (interleukin 4 receptor)
- INPP5D (inositol polyphosphate-5-phosphatase D)
- ITGA4 (integrin subunit alpha 4)
- ITGB3 (integrin subunit beta 3)
- JMJD6 (jumonji domain containing 6, arginine demethylase and lysine hydroxylase)
- LGALS3 (galectin 3)
- LITAF (lipopolysaccharide induced TNF factor)
- LSP1 (lymphocyte specific protein 1)
- LTB4R (leukotriene B4 receptor)
- LTB4R2 (leukotriene B4 receptor 2)
- MARCO (macrophage receptor with collagenous structure)
- MDK (midkine)
- MMP28 (matrix metallopeptidase 28)
- MMP7 (matrix metallopeptidase 7)
- MPP1 (MAGUK p55 scaffold protein 1)
- MPZ (myelin protein zero)
- MYO1F (myosin IF)
- MYO9B (myosin IXB)
- NCKAP1L (NCK associated protein 1 like)
- NFKB2 (nuclear factor kappa B subunit 2)
- NINJ1 (ninjurin 1)
- NLRP12 (NLR family pyrin domain containing 12)
- NPR1 (natriuretic peptide receptor 1)
- PDE4B (phosphodiesterase 4B)
- PDE4D (phosphodiesterase 4D)
- PDGFRA (platelet derived growth factor receptor alpha)
- PIK3CG (phosphatidylinositol-4,5-bisphosphate 3-kinase catalytic subunit gamma)
- PIK3R5 (phosphoinositide-3-kinase regulatory subunit 5)
- PLA2G10 (phospholipase A2 group X)
- PLAU (plasminogen activator, urokinase)
- PLCG2 (phospholipase C gamma 2)
- PLEC (plectin)
- PON2 (paraoxonase 2)
- PREX1 (phosphatidylinositol-3,4,5-trisphosphate dependent Rac exchange factor 1)
- PTGES (prostaglandin E synthase)
- PTK2B (protein tyrosine kinase 2 beta)
- PTN (pleiotrophin)
- RAC2 (Rac family small GTPase 2)
- RASGRP4 (RAS guanyl releasing protein 4)
- REL (REL proto-oncogene, NF-kB subunit)
- ROCK1 (Rho associated coiled-coil containing protein kinase 1)
- S100A4 (S100 calcium binding protein A4)
- SELENOK (selenoprotein K)
- SELP (selectin P)
- SELPLG (selectin P ligand)
- SERPINB1 (serpin family B member 1)
- SLC37A4 (solute carrier family 37 member 4)
- SMAD3 (SMAD family member 3)
- SPP1 (secreted phosphoprotein 1)
- STAT6 (signal transducer and activator of transcription 6)
- TAX1BP1 (Tax1 binding protein 1)
- TLR4 (toll like receptor 4)
- TPSAB1 (tryptase alpha/beta 1)
- TRAF3IP2 (TRAF3 interacting protein 2)
- TRPV2 (transient receptor potential cation channel subfamily V member 2)
- VDR (vitamin D receptor)
- WASL (WASP like actin nucleation promoting factor)
- WDR1 (WD repeat domain 1)
